# TRIM32

Organism: Homo sapiens
Source: Enrichr library BioPlex 2017
Set type: proteins that physically interact with the named protein or belong to its complex
Resource: http://bioplex.hms.harvard.edu/

Genes (13):
ABI2, AKTIP, CRYL1, DTNBP1, ENTREP3, EXOC1, NGB, P4HA2, SEC23IP, SEPTIN6, SRPRB, TKT, TULP2
